Set: THRB
Species: Homo sapiens
Database: Harmonizome dataset JASPAR Predicted Human Transcription Factor Targets 2025
Description: thyroid hormone receptor, beta. The protein encoded by this gene is a nuclear hormone receptor for triiodothyronine. It is one of the several receptors for thyroid hormone, and has been shown to mediate the biological activities of thyroid hormone. Knockout studies in mice suggest that the different receptors, while having certain extent of redundancy, may mediate different functions of thyroid hormone. Mutations in this gene are known to be a cause of generalized thyroid hormone resistance (GTHR), a syndrome characterized by goiter and high levels of circulating thyroid hormone (T3-T4), with normal or slightly elevated thyroid stimulating hormone (TSH). Several alternatively spliced transcript variants encoding the same protein have been observed for this gene. [provided by RefSeq, Jul 2008] (NCBI Entrez Gene Database, 7068)
Link: https://ncbi.nlm.nih.gov/gene/7068
Set type: transcription factor
Association: target gene-transcription factor associations predicted using known transcription factor binding site motifs
Measurement: association by computational motif search

Genes (2500):
H4C15, H3C7, SYCE3, TRIM6-TRIM34, TSPY10, SLC39A13-AS1, ASMTL, H2AC11, PDE4C, CIMAP1A, DHRSX, ZBED1, CHMP1A, SPATA33, SLC38A1, PRR20E, PRAMEF26, NAT8, TSPAN32, S1PR4, NANOS2, COX8C, CAPN11, AGXT, CEACAM21,
UNKL, TAGLN2, PLPPR2, OPN1MW3, MPG, DUT-AS1, ARMCX5-GPRASP2, FUT6, ALPP, CNDP1, CLK3, GRK2, TBC1D3G, TARP, NCAPG2, CROCC2, H2AC19, CALML6, PAEP, LGALS9C, TTF2, IL17F, DNMT3L, PNKD, FCRLB,
LGALS3, SLC4A2, GALNT18, SFTPA2, TTLL10, TMEM82, HOXB1, SPINT4, PRAMEF33, PRR23D2, MMAB, EIF3I, MOGAT2, MYZAP, ZMAT5, PKMYT1, SEMA4B, DCAF8L1, MRPL37, ZP4, PRSS58, ACOX2, GP6, RBM14-RBM4, ZG16,
SRMS, TBC1D3I, CPNE2, MIURF, ZNF212, SMIM29, RANBP17, MYBPC3, AQP12A, SPANXA2, PSG4, COQ8B, RHOD, MCPH1, AURKAIP1, TAC4, NT5DC3, ZNF626, TBC1D26, ATP5ME, FAM236C, SGK3, PRKCA, ZNF547, BATF2,
SYNGAP1, ACY3, REXO2, ARHGAP5, HNRNPCL4, OTOP2, RNASE12, NLRP4, OVOL1, CHEK2, PROC, KRTAP2-3, HERC3, KLHL30, PON3, POTEF, FBF1, FIBCD1, DGAT1, PERM1, ZNF395, SUPT7L, FBXL15, VSIG2, TCP10L,
GUCY2C, ZFPM1, RNASE1, P2RX6, POTEB3, CMIP, DEFB119, PEDS1, POLRMT, MX2, RAMP3, VDAC2, CST9, CFAP73, CT45A10, ZNF839, TBC1D28, ATP5F1E, NMS, USP1, LY6L, NDUFAB1, SLTM, MYO1G, CT45A8,
ATP5MC3, LILRA4, GOLGA6L7, CYBA, KCNH8, ESAM, TUBB, DDTL, TMEM92, MIA3, SPAM1, ACADM, IL17REL, SPTBN5, RDH16, NXF2, SYS1, CABLES2, SUSD2, TUBA3C, NBPF19, THPO, PLK5, ACTMAP, PTP4A3,
EIF3A, PRKD2, MAP7D1, NSFL1C, IRAK4, TSPAN16, IL24, LMF2, HBG1, APOC3, KLC3, EFCAB10, OR10AD1, SPNS1, UBC, RNF223, CDH20, PIKFYVE, WDR64, SLC48A1, LGR6, SDE2, TRIM49D2, FAM110D, MUC17,
SLC23A1, BCL2L15, LCN2, PIGQ, NHLRC4, MAGEB3, NANOS3, LRP5, IFITM10, DIDO1, DNMT3B, BCR, PLEKHN1, DDI2, PSG8, LIF, CAPZA2, DPEP3, EEF1AKMT3, MPZ, GABRD, MYSM1, SOS1, KYAT1, NPPC,
TBC1D3K, GAL3ST3, CFAP210, CEP95, SIGLEC7, LCE2A, MFGE8, ITGB1BP2, CLSTN2, PRAMEF20, DNTTIP1, CRELD2, CSF2RB, CSF1R, TSPYL2, RASA4, DDB1, TMEM259, PTCD1, MRPL3, RFPL1, TACR1, TNS1, POLGARF, TINAGL1,
POT1, C5AR1, CCDC141, HOMER2, APOA4, MTMR9, S100A9, INPP5J, HECA, LGALS12, MOGAT3, GOLGA6D, GOLGA6B, NPM2, SCYGR2, KPLCE, NAPSA, TPST1, RNASE7, GNPDA2, GDNF, GPRIN1, ARSI, RNF224, CSF3,
PACRG, SMIM12, ABCC1, BCL9L, CDC42EP1, CLSTN1, TBC1D10C, CYP4F22, HASPIN, ROPN1B, C1QTNF5, NPIPA2, AHCYL1, EMC10, MATN1, EID3, SLC25A42, ASPSCR1, STC2, FBLIM1, ATP1A4, SLC4A3, MOCOS, PUS7L, RHOQ,
CALB1, MAPKAPK3, CEP295NL, SLC25A37, TIMM44, AMMECR1, GNG5B, ALDH6A1, CNPY1, NLRP2B, H2BC4, KLF1, CD46, MPP3, KCTD11, PRICKLE1, SLC22A3, STAG3, H3C13, UNC13D, F7, GCSAML, TCEAL6, SULT4A1, TFPI,
FZR1, FAM25G, C1D, POU2F3, IER2, STX10, PRKCZ, CCL15, FMNL1, SFTPA1, OBP2B, EREG, MVK, KRTAP5-11, SCAF1, POLR2J3, CEL, SSR4, PKN3, USH1G, FRMPD4, STK16, GLB1L, CEMP1, RPS6KA1,
LCAT, STK4, MSMB, UQCRB, KCNK18, FAM135A, LZTS1, MIOX, PCCB, LRP12, OR4F17, EPAS1, MMAA, TRMU, AIFM2, F13A1, IRF9, PSORS1C2, MINDY4, DOK3, PAQR8, FA2H, EGFL7, GOLGA6L24, GOLGA6L26,
ENTHD1, GKN1, HINT1, TMSB15C, BPIFB6, ZNF615, LGALS14, PGAP1, ACD, SLC25A2, DQX1, TFR2, IL25, CGB3, MUC2, CNOT6, IL3RA, TGM6, SEC14L3, MPP2, MAGEA10, OR4D6, BCAM, RPP21, ZBTB47,
CELA2A, SLC35F4, ITGAX, FNDC1, SERPINB1, TBC1D3E, ARAF, AKR1C1, SOAT2, RPS19BP1, SEC61B, C1QTNF9B, TGIF1, PCDHB11, PMPCB, PNPLA2, CD96, KATNA1, JDP2, RNF112, NPY4R2, RGPD1, TMEM210, PLEKHO2, TBC1D17,
HOOK3, CCL1, TAOK3, ETV2, RPL27, OR1N2, FBXO6, IGF2, MMP1, TEX29, APOL4, SULT1C4, MIX23, TM9SF2, SLURP1, ATP5MF, ATP5MF-PTCD1, IP6K3, FGF13, AGA-DT, HSD17B7, ZNF24, SCGB1C2, NXNL1, IGFBP1,
PYHIN1, SBNO2, OR4C46, KCNK16, ESRRA, SEC11C, ADTRP, PPFIA4, ERICH4, TUBB8B, RBM3, ZNF418, SMCO2, MYL5, CELA3A, SAA2, CLUL1, SLC52A3, UBXN10, SLC29A4, MOGAT1, TTC39A, CST2, DCTPP1, MMP12,
CCDC159, NCCRP1, CTSL, CDHR5, CHI3L2, TUBA3D, TDRD1, PM20D1, IGFN1, LAGE3, ZNF197, MAGEA6, PCK1, ACKR5, CD99, IKZF1, GJD3, CCL23, SYBU, PYGM, FCMR, MT1A, RTP1, ASPN, CHMP4B,
PTPMT1, CELF1, NDUFS3, PRKCSH, CASP1, DYNC1LI2, OR2T5, HMGCS1, ALDOC, CSTB, ZNF593, SFXN1, PLPP6, DVL2, IFITM3, CHTF18, FAM236A, CBLIF, CSNK2A2, NPAP1, OR56A3, LY6E, PRSS57, CNKSR3, FCN1,
NUP35, TSR2, PSG6, NSUN5, ACOD1, BOK, NTMT1, PHGDH, DMBT1, PHKG1, LY6G6F, PEAK3, PRKAR1B, HNF1A, DDR2, CLASP1, OR4C5, PRPF39, ACSF3, RBM18, SLC22A25, SHOX, NUDT19, SYT12, FAM90A12,
MEFV, KRT71, TOX4, CDHR4, SCYGR10, NIBAN3, ZNF165, ABCE1, UTS2, TP53AIP1, OGDHL, ZNF473, CSTL1, ITGA7, SLC19A1, EPX, SPTBN4, GTF2I, MYOC, SNX29, NPIPB2, MIPEP, GGTLC2, PIP5KL1, CD300LF,
TMEM123, TSC2, DUSP28, TREH, MYL10, NR3C1, DOK7, CHAMP1, MMP8, TNNT2, LDHD, SLC9A7, U2AF1L4, RER1, CNRIP1, OR13J1, EXOC3L2, KRTAP2-2, RTP2, TSSK1B, OR5B3, CALHM2, SLIT2, SSTR3, ST3GAL5,
PRELID3B, RASD2, VWA3A, TMX4, DUSP13B, RPL15, KCNK7, SLC25A14, FMO4, DGKH, VCL, BAX, IGSF9, SULT1A2, DLC1, FAM90A24, ASS1, CLEC4M, KRT74, TPCN1, DRC10, ARHGAP22, PCDHB16, AKAP5, JTB,
LIME1, A1BG, MAP2K3, CPNE4, GALP, ABCG5, GIMAP1-GIMAP5, FUCA1, ZNF439, SP140L, LRG1, SLC37A3, COMT, DUSP12, ITM2C, OR10A2, FAHD2B, PSD4, MOG, CCIN, LRRC59, LDLRAD1, CGB8, ENTPD3, ATXN7L2,
NSMF, XAGE1A, GOLGA8G, SMOX, IRX6, SLPI, PRPH2, WAS, GUCA1ANB-GUCA1A, HSPB2, SLC24A4, HSD17B8, VWA3B, RAB21, DAPK2, PNMA8A, SCEL, MASP1, NAXD, CCNDBP1, OR5M11, MSANTD1, MYEOV, ZC3H12D, SLIT3,
CGB2, PTGES2, GOT2, SLC9C2, GOLGA8B, PINK1, METAP1, CERS4, AADACL3, MYH9, LHB, LMAN2, EGFL6, PNMA8C, IL36B, NXPH4, LRRC37A3, FPGS, SLC16A8, PRAMEF18, KRTAP16-1, USP37, ZKSCAN2, GM2A, SOFU1,
KRT36, NTNG2, RIBC2, IQCF5, TMEM79, PNMA6A, GRK4, GDE1, CDRT15L2, RAMAC, ADH6, FAM163A, ILDR1, PHLDA3, IMPG1, SLC24A5, IL10RB, IFITM1, DHRS3, SPINDOC, TSSK2, CCDC154, PRAMEF19, CXCR1, ATF3,
APOA1, ALG12, CIMIP3, SLC12A5, PNN, KIF15, CYP3A7-CYP3A51P, RCBTB2, TNNI3, B3GNT2, ALOX15, DSC3, TTLL8, NOP14, ITGA2B, CAP1, HSD17B4, RETN, BDKRB1, CEACAM4, OSBPL5, FAM9A, PECR, ZNF816-ZNF321P, PCDHGA5,
SRGAP2, FAM170B, IGFL1, MYO7B, SLC38A3, KRTAP12-4, LAMB3, OAZ2, UBE2Z, TTR, ZNF77, SDR39U1, C1QTNF1, GDF15, PGAP3, FHAD1, CEACAM5, PRKRIP1, LDB2, POM121C, AAMP, CCDC187, FKBP2, BMPR1A, SPACA5,
OTOG, CRYBB1, KCNJ5, NLRC3, GJB4, QRFP, PRRT2, RGS18, KIAA1143, TBPL1, SPSB3, ARHGAP45, OR8B3, WFDC3, POU2F2, SIRPB1, S100A14, IGSF21, USHBP1, FOLR2, ALDH2, SLC22A12, GALNT17, MT1B, GGCT,
VASP, KCP, LAPTM5, BPIFB4, CENATAC, CEP70, POGK, PAPPA2, CRIPTO3, OTULIN-DT, CEACAM1, ADCK2, RASA4B, PAQR4, POLR1D, ASB16, TCF21, ACKR4, NR1H3, STRA8, EXOC3L4, UTS2B, TRIM72, OLFM1, PRSS56,
SYSRN, SYPL1, ADIRF, GPR3, CPEB3, SERPINB8, MICALL2, ODF1, PCMTD2, GADD45B, KLHDC9, TMEM42, TRIM10, NPB, CEACAM6, RAB25, DNAH1, MAP3K13, KRT82, ATG9B, SACK1C, DESI2, TMEM247, SLC35G5, PCDHB12,
SLC4A1AP, RSAD1, CALR, PRAMEF15, FKRP, PSMB7, TEX47, APCS, AWAT1, SACS, ZNF331, AGXT2, LY75-CD302, GOLGA6C, NKD2, PDZK1IP1, SLC7A4, ZNF446, THAP10, KLK13, DIP2B, GOLT1A, CA4, LRRC72, TNFRSF18,
MT3, LTBP1, BCCIP, PPM1A, PHOSPHO2, KLHL23, CDKL3, DEFB1, GGA1, ZNF320, PIR, SIRPA, STK36, RNF25, VPS72, NAA15, DNA2, TM9SF4, BPIFB2, EDDM3B, ARAP1, DOLPP1, ARHGEF10, MAGEB6B, UPK2,
ELP3, KCNMB3, HTN3, WDR90, PEDS1-UBE2V1, FAM90A1, OR2AG2, GTF2F1, FAM90A23, P2RY8, OR56A5, PRSS33, SLC16A4, ADNP2, TRIP10, HAX1, PADI1, GPR55, ANKZF1, ATG9A, TRIM5, NR5A2, RASGRP4, FABP3, CYP26A1,
MROH6, IPCEF1, UBQLN3, BTNL8, TAC3, MUC12, CHRNA6, SKAP1, SLC3A2, OBSCN, LY6G5B, DHX35, SNX8, PLA2G4E, EPHA1, IGHMBP2, MRPL21, OR2AG1, ACP3, PINX1, UBAP2, RAB31, LNX1, NRP1, SPMIP6,
SPDYE4, NUF2, PHGR1, HADH, SMPD4, SLC25A23, RIPPLY1, ESRRB, FAM90A22, WDFY1, SLC25A21, VPS26C, LCK, R3HCC1L, CSHL1, RO60, KCNE1, ST20-MTHFS, DNAJB5, SARM1, SAMD13, INPP5D, ZNF274, SERPINB9, TDRD12,
TSTD1, OR1B1, SEPTIN7, ZNF134, TRPV4, MFSD12, ZNF513, TXNDC2, CD68, RAB11FIP3, LYPD6B, ZEB1, WNT10A, TMED7-TICAM2, UGT3A1, CT47C1, FUT3, FAM20C, MBOAT4, PPP1R14D, KCNF1, CCDC175, RWDD2A, MAGI1, ARHGEF7,
GIMAP1, TRIM4, PRAMEF7, IBSP, CST5, POLD4, VCF1, TES, MB, PNPO, PRTN3, CHCHD2, GGTLC3, IDH3B, RAPGEF6, PGM5, SCP2D1, SCRN2, STPG1, GPR35, SLC17A8, NAGLU, MIMS1, RNMT, PANX3,
CXXC5, DNAJC19, CFAP65, TMEM175, LCA5, MVP, UMOD, TOM1, CSPP1, SSC4D, ZBED2, EPS8L3, BTBD1, KCNV2, DMAP1, GCH1, DCDC2B, DRAM1, LIN52, ETFB, RNF135, GOLGA6L6, GOLGA6L1, ACTA1, PAX4,
ZNF138, PCDHA6, GJB3, MYLK2, PLOD3, MUSK, RIPPLY3, HCN2, SPMIP1, CERS1, SYDE2, CSNK1E, UCP3, ANO9, CYP1B1, TMEM184C, GGA2, PATE2, CD93, HOMER1, FSCN1, NLRP12, S100A3, NSD1, TOMM5,
CGB1, KRTAP10-2, IFT43, KRTAP19-5, REC8, DENND2D, PABIR3, SGTA, ZNF479, OASL, TOP3B, CMTR2, BGLAP, RAB33B, TMEM89, ANGPTL2, PSMB8, DTX3, GLMN, ZNF605, CHFR, MASP2, ZSCAN21, TANK, ZNF679,
TMEM219, SSPN, CLDN5, ZUP1, ABCC10, SPSB2, ZNF823, ZNF41, FAM219B, LDAH, MEST, MINAR1, NUTM2B, CNTNAP1, GTF2H2C, LEFTY1, POU4F3, PPIH, TAS2R3, SPATA7, SLC26A2, OVOL3, DRAXIN, SAMD10, SELENOP,
SEC14L2, KRTAP6-2, TAS2R4, STK11IP, RERE, RNF222, SPMAP2, FGF6, SDHAF4, SCAMP4, CEP76, VWA7, TSPY2, RNASEH2A, DXO, TAGLN, MICOS13, TEX13B, REC114, GPNMB, HRNR, CCDC148, TM2D1, BIRC7, ANKRD40CL,
OR51F1, CHRNB1, PTAFR, GABRP, NBPF12, CDH19, EDC4, AMDHD1, RFLNB, SBDS, CPZ, ATG2A, SPDYE8, FOXN1, GPR61, ITGA6, LYPD8, TBX6, GID4, NR5A1, NAGA, SLC41A3, MOCS1, CWC27, CLEC10A,
ELP4, IMMP1L, CAPN3, SLC19A2, RIPK3, GPR42, RAP1GDS1, MTFR2, MYCBPAP, MYH16, ACOX1, OR2F2, RAB7B, MRRF, VSIR, ARFRP1, TBC1D7, OR2B11, CYP4F12, PICALM, WDR72, ADAM8, OAZ3, MYCN, CYCS,
RHBDL3, AGRP, MRPL24, PHF7, USH1C, PCBD1, TEX35, CNEP1R1, PUF60, DNAJC5, PSG11, SPATC1, H1-8, LMCD1, GK, GPR132, FAM174C, SLC25A35, COQ8A, SSU72L4, TGFBR3L, KCMF1, MAGEA9B, CDRT15, TGM2,
SAMD4A, SLC22A14, CUL5, SLC25A15, RAB32, UAP1, LENEP, DSN1, GPR137, OR11L1, NFYC, TSPY8, LYRM7, SH3D19, TSPY4, TSPY9, UNC80, MAGEB6, PLCB2, TEKTIP1, GPD1, UNC45B, PEX3, ITFG2, PVALEF,
USP51, ZBTB7B, ZBTB48, TMEM109, DSE, PXMP4, TSC1, TAS2R30, DHDDS, GGT6, RHAG, RAD51D, FNDC8, ZMYND12, CCNJ, ASPHD2, RAI14, PFDN6, OPN1SW, GMNN, ZNF816, USP32, RPL13A, PRDX5, TMPRSS4,
TYW1B, SOAT1, CCL28, ATP5F1B, GABARAPL1, TMPRSS2, ECH1, CATSPER3, ATPAF2, ADGRD2, NUBPL, LIN9, MT1X, ECHS1, BCAS1, PILRB, BHLHA9, NLRP1, COL5A1, SF3B2, SUOX, ZNF556, ZNF417, SHCBP1L, IFNA14,
KRTAP10-11, CT83, TBC1D3, TBC1D3B, SLC2A6, DOLK, LPP, SELENOK, FAM107A, DDX3Y, TIMM8B, RPS27, SYNE2, NDUFA12, CSNK1D, WFIKKN1, ATP2A1, FIGNL2, ACR, DEFA4, PLCXD1, RPL34, FCHSD1, AGBL2, CCNE1,
PSAPL1, NDUFB8, NRBP1, CDK5, THADA, TEN1, TMEM38A, MRPL30, RGS14, RIMBP3B, PIM3, NVL, WASF1, ETF1, SLC51B, SCT, BPY2B, BPY2, TELO2, TRIM54, TIPE3, ADH7, SH2B3, RERG, NDRG3,
GTF3C2, VWA5B2, CIDEA, PGGHG, KLHL35, UGT1A3, GLMP, AGAP6, MACF1, CT45A7, PGLYRP4, PRKAG1, CD79A, NOTCH4, CABLES1, OC90, NT5C3B, OTUB2, DIRAS1, CDADC1, SMYD5, ADGRG1, IFIT1B, CCDC183, CPA1,
INSL6, BFSP2, SACM1L, SLC18A2, EPB41, MRPL10, LRRC46, DRD3, HOXC8, UBE2B, GDPD3, RPL39L, TAS2R40, SIGLEC1, S100A7, LINC02762, GNPDA1, ZNF441, TRPM2, NCBP2L, ENTPD1, THSD4, YWHAB, LIPJ, PXDNL,
RECK, CIZ1, MAGEA2B, B3GNT7, SULT1C3, CABP5, ITIH2, GOLGA6L10, THRSP, ACTR6, EFR3A, LIPE, PQBP1, PEX11B, PABPC4L, FER1L6, FMN2, FAM156B, SPNS3, YWHAQ, CLDN9, C2CD2L, ATP6V1G1, CCDC160, RPUSD1,
SPIB, KRTDAP, MTHFSD, TRIM69, AQP6, STON1-GTF2A1L, EDF1, ODAM, MUS81, PTGIR, CAPN2, ARL8B, ZRSR2, SLC7A9, LSMEM2, ACTL6B, CD7, CPA4, MEX3C, CFAP44, SLC22A2, THOC3, OCM2, ENDOV, PSG5,
SESN3, DPP3, EPB41L2, NMT1, MRPL49, FAU, PARD3B, TYROBP, KDM4E, NTN5, PISD, GORASP1, TMEM209, MMACHC, BLNK, SELENOM, KRTCAP3, RBM45, ARHGEF38, RALB, METTL14, PPCS, CA5B, HHATL, DHX40,
FASTKD1, SDCBP2, ANAPC10, FAM221B, PDGFC, SSX4B, CYP2S1, OR8B12, KCNJ18, FAM174A, GABPA, CPSF6, WHAMM, TRIM44, PGC, SEBOX, C4B, C4A, R3HCC1, ABCB4, CDS2, MAIP1, DNAJC1, WNT1, H4C7,
PHTF1, CSNK1G2, CACTIN, ACTG1, FNDC11, LHFPL2, UMODL1, CHD6, GBE1, IL4R, SERPINB2, AMY1B, GPC2, CCDC66, TXNL1, TMEM213, RCOR2, GLIPR2, PEX26, ZNF493, SBF1, RBM15B, DRD1, BAAT, CYP4F8,
RNF181, KRTAP19-8, SERPINA4, SERPINA5, PPP1R16B, PTGDR, LILRA6, ATP5F1D, ZFP42, ACTL7A, WNK2, USP19, RPH3A, SIPA1, ZNF273, DPP7, BLOC1S1, VRK3, KIF3B, ETV3L, TAF11L7, SIGLEC16, CSH2, CRYBB3, IQCF2,
DAOA, BORCS7, ADGRF5, NCAPH2, NDUFS5, TSKS, IL9R, COL9A2, DMPK, EVA1A, IGFBP2, KRTAP10-10, TIRAP, CSH1, SFXN3, TRABD, TMEM171, MYO1B, ZNF630, TEX19, RAET1G, SLC6A18, FAF2, MAP7D3, SERPINA9,
SYN1, VIM, CYP46A1, KRT40, DLL3, SLC12A6, RAMP1, GJC2, CRX, FAM90A11, BTN3A3, GMEB1, MAGEB5, DYRK1B, LRPPRC, ZNF442, DEPTOR, H3-4, GLT6D1, SCOC, RLN3, NRXN1, SLC16A12, MTFR1L, GFOD2,
CLTRN, CPNE9, SLBP, TMEM52B, ANKRD12, TRPV1, KRTAP23-1, GAGE2E, FAM167B, MAGOHB, TVP23A, ZNF490, DDX18, AMZ1, XPNPEP3, CFAP141, NDUFA11, STK40, TNPO2, ARHGAP36, RNASE3, PLA2G3, EPDR1, SLC16A3, GUCA2B,
PDCD1, SPACA9, RNF103-CHMP3, RRAGC, PRAC1, CCT7, ADRA1B, IAH1, OR52K2, HGS, CRYBA4, NPHP1, SLC22A11, FXYD2, SPI1, RAB1B, PSMC4, CLCNKA, FGFBP1, SYNGR4, KRABD4, RIIAD1, CACNG1, MCF2L, TRAPPC14,
MEAK7, SND1, CCDC33, PSMD12, AEBP1, IL6, POU5F1, EVC2, TSLIG3A, EIF4EBP3, CANT1, WASHC2A, WASHC2C, TAB1, NAT14, CAVIN2, HSPA13, ZNF497, MCOLN1, GPR20, BGN, SPSB1, RNF8, RPS27A, RBM42,
UNC119B, CETN3, NRAS, KLHL9, MYOG, UBE2Q1, OR13C3, MAPK11, SEC14L5, TLK1, IL20, DYNC1LI1, ARHGAP20, SPATA17, FES, NXF3, TRIM45, BRWD3, TMEM74B, HS1BP3, PDILT, SEC16B, VGLL3, KIF20B, MGAM,
ZNF454, DOK4, DAAM2-AS1, EVI2B, RNASET2, SREK1, CBLL2, AMN1, ZNF391, LARP4B, TGM5, NPDC1, ZNF835, ATP6V1H, ATP13A5, ZFP91, SMYD2, CX3CR1, ZC3H12A, KHDC1L, PGPEP1L, IRF1, GALNS, NOX5, SPOCD1,
RPL17-C18orf32, LHFPL5, LMBR1, SLC49A4, ECRG4, MGARP, CD53, SMDT1, SH3BP5L, IGFL3, RNF216, PKN1, NLRP9, SLC5A5, RPUSD2, YPEL1, OR52D1, HYAL3, NAA80, CEACAM16, GPR108, CYP1A2, CLEC4F, RPSA2, OR11H2,
CCNG1, OR2T34, EDARADD, INCA1, TBP, RAB3GAP2, CDK2AP2, HYAL2, POTEJ, OR8B2, SECISBP2L, MUC5B, GNB3, ESF1, CHMP2A, BSND, BAIAP3, ARX, PPM1B, CHRNB4, CHST7, CRB2, KCNIP2, GABRA5, RAB2B,
NAALADL1, SGSH, ZNF669, RASSF3, NTHL1, INSL5, PATE3, NTPCR, SLC51A, ZDHHC19, PATL2, CDHR1, FCN2, SATB2, VAV1, H2AB2, RAP1B, PI16, NAPRT, IZUMO4, SERPINA2, GFRA2, PTPN6, PIK3R6, SLC5A1,
RANGRF, PLEC, GNRHR, CALML3, CRYGN, TENM3, BEND2, ZNF551, CDX1, GAK, KRT14, FCER2, MAPK6, PRAMEF8, FAM184B, CPLX4, GAPDHS, CLEC17A, KLHDC8B, KISS1, PKN2, CYP4B1, ITIH4, CREB3L4, CEBPB,
TIE1, COL6A3, LRRC55, KLHDC7A, ALG2, IGLL1, R3HDM2, SPACA7, ZNF367, UBE2T, GIPC3, SLC50A1, HMGB3, ARHGAP17, EPN3, MPV17, OR56A4, ACSF2, PRSS54, GINS3, KCTD14, ADAM18, UTP6, ODF2, XCL1,
SLC38A8, FMNL3, KRTAP10-3, ICAM4, MAP4K2, NLRP2, PFKFB4, TXNL4B, VIPR1, PLS3, MMEL1, PPIAL4E, NEU3, ANKRD44, CNNM2, NAA60, TMEM8B, NHSL3, ZNF844, GP9, MAVS, OR4C6, CLDN2, TBPL2, OR4K5,
SULT1A3, LRRC34, LRRIQ4, SSU72L1, ABHD14B, COPS6, IL34, ZDHHC1, PCDHA4, SHTN1, TEKT4, CORO2A, GOLGA8R, GOLGA8O, NUTM2F, MSANTD3-TMEFF1, SLC25A31, PDHX, MRGPRX2, STPG3, PSENEN, TBCA, MRPL13, EMC4, EPPK1,
ADIG, IP6K2, ITGAL, ADGRG7, LILRB5, ZNF469, POC1A, RXYLT1, EXOC1, HINFP, CCRL2, ZNF772, LIMCH1, TP53TG5, KCNIP3, ANKS6, DCTN3, LDLR, USP50, PPY, KRT84, PRKCD, RBAK-RBAKDN, PRM3, HSD11B1L,
UROC1, STH, GPR179, APLP2, SEC63, S100A4, BDH2, MYBBP1A, TRMT2B, ZNF443, ZNF749, ROMO1, MMP21, TTYH2, AGBL1, FAT4, TMEM120A, SPATA25, GUCA1B, HPS6, SH2D4B, KHNYN, TRAPPC3, KDM4C, LLGL2,
SIGLEC12, CREB3L3, ARHGAP40, SLC2A12, SEH1L, IBTK, AHCYL2, RGS5, GOLGA3, CFAP20DC, OR13C9, CCR7, SERPINA3, APOE, SLC34A3, ZNF14, CSRP1, COL6A2, METTL23, TDRD3, TIMM10, RCCD1, GARIN1B, FARSA, MRGPRX1,
CCT3, KRTAP20-4, ISY1-RAB43, STARD4, CRYGA, PUM3, CD207, WSB1, AIFM1, SLC25A47, CNFN, PALLD, GFRA4, ANGPTL4, MREG, RNASE8, BSCL2, GABPB1, CDV3, KLKB1, SCYGR4, ABCA7, TP53BP1, GGT1, UGT1A9,
KRT77, FUCA2, KPNB1, ELOF1, FABP1, SF3A3, RFFL, ZNF732, ZNF737, MRPS16, CD2BP2, NUTM2A, OLFML2A, MKLN1, SPANXD, ZNF700, ZNF101, GPATCH2L, CCM2, SLC7A13, SVOPL, KRTAP5-2, UEVLD, MISFA, C1QTNF9,
CCL4L2, SDF2L1, PROX2, ADAM19, PRPS1L1, EPOP, UNC5B, SLC30A3, INTS7, DTL, AMT, RPL38, GAS2L1, MAN1C1, PARM1, CTNS, PLA2G2A, HR, STX18, OR8D2, SLCO1B1, ZDHHC7, SCD, MYOM3, LDHB,
P3H4, RAB13, FADS6, FGL2, AVIL, EPHB6, WBP11, SPANXA1, COX6A2, EXOSC2, BPNT1, AP2M1, GBP1, FRMD1, IQCN, GARIN5B, TMEM81, QSOX1, EFHC1, CARMIL1, TEAD1, ANKRD62, PAMR1, LRTM2, TM6SF2,
SLC5A9, UBL5, ITGAE, CDCP2, TRIM14, PEA15, SSMEM1, SH3GLB2, CYP19A1, CFAP46, COQ9, CIAPIN1, CEP83, BLVRB, TUBB2A, CTLA4, CRISP1, TMEM150C, PDLIM2, CIRBP, RHOA, ENPEP, ZNF335, CELF3, KRTAP12-1,
UFSP1, MGRN1, ERVMER34-1, CHRFAM7A, MED12, BLOC1S2, DKKL1, POLR1B, NAIP, RALGAPA2, CCDC25, TNFSF15, CACFD1, DNAJB9, THAP5, PNPLA8, NDRG4, ACADL, LILRA1, DNAH17, KTN1, APOBEC3G, FUNDC1, BCL3, GCGR,
SP140, NUBP2, DEXI, SMR3B, SPHK1, SPATA45, SLC25A41, ZNF66, LCNL1, EIF4E, ZNF780B, FAM234B, S100A8, ALDH1A3, HID1, PAX7, ANKMY2, KRTAP4-8, HADHA, MAP4K4, TCN2, PRAM1, ADAT2, CPNE1, REM2,
CCL3, TNS2, FMC1-LUC7L2, F8A1, BTBD19, SERPINA7, THSD8, KRTAP9-7, GARNL3, SPDEF, SLC9A8, RELA, HDAC6, PKP4, DISC1, ECM2, MNMIP1, TAS2R46, LARGE2, MDK, PPP1R9B, TNR, LIFR, CADPS, CYP3A4,
TIGD1, EIF4E2, PRNP, GJA1, EYA1, NRBF2, PIK3CA, LY6S, FAM20B, EEPD1, SCYGR3, TAAR8, ABCG4, NEB, RAB1A, IL1R2, LTBP4, F8A2, OGG1, ADAM9, TM2D2, APOBR, SSH1, QNG1, MYH3,
UCN2, GPT2, BMAL2, ABCC2, BTNL3, ACTBL2, EOLA1, ZNF260, DNLZ, GOLGA6L2, SAYSD1, HSFX2, SBK2, PRDM2, HOOK2, HMOX1, SLC25A10, CEACAM8, ZNF559, LCE3A, HMOX2, EBF2, GGT5, PRAMEF11, ALDH1L1,
TECRL, DYNLT5, RBBP9, LPIN3, TNS4, ATP6V0C, CIMAP3, LTBR, SLC2A8, SLC3A1, SNRPD2, MFSD2B, FKBP14, HSD17B10, POM121, MTMR1, TMEM68, CLCN6, EHHADH, HEMK1, RLBP1, ENY2, SDHD, DNASE1L2, APOBEC3F,
GKAP1, WFDC2, CATSPER2, ZNF585A, COPS5, PDE6A, COMTD1, PANK2, SLC30A2, DNAH14, PGM1, RNF10, PSG3, MBTPS1, FAM237B, SMC1B, GP1BB, RBBP6, UAP1L1, HIBCH, VPS11, CAPZB, ZNG1A, N4BP1, SFT2D3,
RARA, ASF1A, SMIM22, SEPTIN12, ANKRD37, SLC25A5, CLEC18B, DLX2, NOTCH2NLB, SLC39A4, DDX19B, AARS1, RRP7A, CD1E, ZIC5, GALNT9, STAT5A, KRT7, ZNF491, MFSD6L, XDH, B3GLCT, ZW10, FRAS1, SC5D,
PRICKLE2, PSMC3IP, NCR3, CDC40, PARVG, ZNF771, OR5AU1, NSA2, SLC25A4, MLXIPL, ZNF708, KLHL13, ARMC12, GDF3, SLC11A1, TRMT2A, SUPT20HL2, SERPINC1, CCER2, ERAP2, OR7G1, NDUFS7, ETNPPL, HERPUD2, USB1,
CLN3, PRCD, RAB17, PCNP, DRAM2, SUGP1, AK4, RCAN1, GPX8, HAMP, OR52N2, DDX3X, ZNF516, RNF220, PLEKHG7, MSR1, RASL10B, VPREB3, LCE4A, PLEKHH3, CRNKL1, OR2A4, FANCD2, ZNF184, PTGDS,
SFXN4, RBL1, ALKAL1, OR2M7, SAXO6, SDSL, BNIP2, SLC5A2, CCDC125, PABPC4, RAB5C, NOTUM, MT1H, PTGES3L-AARSD1, PTGES3L, SPO11, NUP188, INTS5, CYP2C19, NPR1, RBKS, CAMK1, PLET1, WFDC10B, PSG9,
CALHM3, SLC9A1, ARRDC5, GTPBP2, CCR8, SDHB, MUC1, DHRS1, RUNX1, TNFRSF4, EYA2, POLR2F, SERPINF1, POLR2H, NATD1, DEK, PPP1R12C, CFAP45, SLC16A9, SS18, SLC6A1, GNA11, TKFC, HEXA, FCGR2C,
PSME3, THEM4, VSIG8, DNAJC18, CYTH3, CD27, MINDY1, PRUNE1, SYT17, ZNF316, FOSB, SLC32A1, FAM86B1, TRUB1, CHURC1-FNTB, MED27, FAM86B2, SLC6A7, GTPBP3, ANO8, NOP9, IL36G, NACA, RBPJ, GNA14,
CORO1C, SBK3, MICU3, PDE8B, MTCL3, ARK2C, FHL5, FNDC5, REP15, IHO1, CELA3B, SLC36A1, RPE65, AVEN, KRTAP4-4, WFDC13, CCNB1IP1, PADI2, ZBED8L, OR6B3, GPR160, UROS, COPZ2, UNC5CL, TNFSF10,
TECR, ASNS, HUWE1, PRSS50, GALNT5, PROM2, CYP27B1, CHMP7, BTG2, LGALS13, NPBWR2, SACK1B, CIMAP1C, GAGE12C, GAGE1, GAGE13, GAGE12H, GAGE12D, GAGE12E, GAGE12F, GAGE12G, GAGE2A, PLA2G6, LSP1, GAGE12J,
PLA2G4D, LAMP5, PRAMEF5, STX2, ZNF7, INSR, APOBEC2, CUL2, WDR55, LMX1B, IRAG1, OXT, CCDC169-SOHLH2, DDO, PYGO2, BRD8, STRN4, EXOC3L1, GOSR2, SLC17A2, PCNA, KLHL34, ZBP1, WTAP, MTMR4
